Gene set: 11884566-Table3
Species: Homo sapiens
Database: Enrichr library GeneSigDB
Study: PMID:11884566
Set type: gene signatures transcribed from tables of published papers
Resource: https://pubmed.ncbi.nlm.nih.gov/22110038/

Genes (13):
- BMP4 (bone morphogenetic protein 4)
- BMP6 (bone morphogenetic protein 6)
- CXCR4 (C-X-C motif chemokine receptor 4)
- GRK4 (G protein-coupled receptor kinase 4)
- IRF7 (interferon regulatory factor 7)
- MCM5 (minichromosome maintenance complex component 5)
- MMP14 (matrix metallopeptidase 14)
- MMP2 (matrix metallopeptidase 2)
- PCNA (proliferating cell nuclear antigen)
- RAD23A (RAD23 nucleotide excision repair protein A)
- RAMP2 (receptor activity modifying protein 2)
- TIMP1 (TIMP metallopeptidase inhibitor 1)
- VWF (von Willebrand factor)
